Set: KLHL13
Species: Homo sapiens
Database: Harmonizome dataset Pathway Commons Protein-Protein Interactions
Description: kelch-like family member 13. This gene encodes a BTB and kelch domain containing protein and belongs to the kelch repeat domain containing superfamily of proteins. The encoded protein functions as an adaptor protein that complexes with Cullin 3 and other proteins to form the Cullin 3-based E3 ubiquitin-protein ligase complex. This complex is necessary for proper chromosome segregation and completion of cytokinesis. Alternate splicing results in multiple transcript variants. [provided by RefSeq, Mar 2010] (NCBI Entrez Gene Database, 90293)
Link: http://www.ncbi.nlm.nih.gov/gene/90293
Set type: interacting protein
Association: protein-protein associations from low-throughput or high-throughput protein-protein interaction data
Measurement: association by data aggregation

Genes (82):
BTBD1, VHL, NEDD8, KLHL12, DDA1, ELOB, HSP90AA1, DCAF11, UBXN7, BTBD2, CUL4B, ZMYM6, KLHL24, COPS8, AURKB, ZMYM4, FBXO22, FEM1B, CKS1B, COPS2, CUL3, BRWD1, UBE2D1, COPS3, KLHL42,
MAD2L1, DTL, FBXO17, DDB2, ERCC8, CLPB, KLHL22, CUL4A, USP11, NUDCD3, LRR1, FBXO7, KCTD3, GPS1, COPS4, USP25, SHKBP1, KLHDC3, KLHDC2, HSP90AB1, BTBD9, DCAF1, COPS9, CUL5, DCAF4,
TOPORS, UBC, LRRC14, KLHL15, KLHL9, RBX1, COPS7B, KLHL20, COPS5, CUL2, CUL1, COPS6, ZYG11B, DDB1, UBR4, KBTBD7, KLHL18, WDR26, ELOC, FBXW9, UCHL3, WDR11, SKP2, FBXO11, TOR1AIP2,
KLHL21, FBXO44, COPS7A, DCUN1D1, KLHL8, CRBN, UBR5
